Organism: Homo sapiens
Source: Harmonizome dataset MotifMap Predicted Transcription Factor Targets
Set type: transcription factor
Association: target gene-transcription factor associations predicted using known transcription factor binding site motifs
Measurement: association by computational motif search

Genes (107):
- GAPDH (glyceraldehyde-3-phosphate dehydrogenase)
- ST18 (ST18 C2H2C-type zinc finger transcription factor)
- ABCD1 (ATP binding cassette subfamily D member 1)
- DLGAP1-AS1 (DLGAP1 antisense RNA 1)
- PSMD11 (proteasome 26S subunit, non-ATPase 11)
- CSF3 (colony stimulating factor 3)
- PHF23 (PHD finger protein 23)
- PDE4A (phosphodiesterase 4A)
- SPNS2 (SPNS lysolipid transporter 2, sphingosine-1-phosphate)
- DDR1 (discoidin domain receptor tyrosine kinase 1)
- MARCHF10 (membrane associated ring-CH-type finger 10)
- FRMD6 (FERM domain containing 6)
- ARHGEF4 (Rho guanine nucleotide exchange factor 4)
- TTN (titin)
- EMP3 (epithelial membrane protein 3 (MAM blood group))
- C1QTNF1 (C1q and TNF related 1)
- CDON (cell adhesion associated, oncogene regulated)
- BMAL1 (basic helix-loop-helix ARNT like 1)
- UNC5A (unc-5 netrin receptor A)
- KIAA1217 (KIAA1217)
- KSR1 (kinase suppressor of ras 1)
- PRRG3 (proline rich and Gla domain 3)
- GRIK1 (glutamate ionotropic receptor kainate type subunit 1)
- SEPSECS (Sep (O-phosphoserine) tRNA:Sec (selenocysteine) tRNA synthase)
- CLRN1-AS1 (CLRN1 antisense RNA 1)
- SLC6A5 (solute carrier family 6 member 5)
- SCAPER (S-phase cyclin A associated protein in the ER)
- RERGL (RERG like)
- PPP1R15A (protein phosphatase 1 regulatory subunit 15A)
- ZBTB43 (zinc finger and BTB domain containing 43)
- PSMD2 (proteasome 26S subunit ubiquitin receptor, non-ATPase 2)
- SMIM29 (small integral membrane protein 29)
- CTXN2 (cortexin 2)
- FHIP1B (FHF complex subunit HOOK interacting protein 1B)
- MIR548Q (microRNA 548q)
- TUBB3 (tubulin beta 3 class III)
- LAMA3 (laminin subunit alpha 3)
- LDB3 (LIM domain binding 3)
- ELK4 (ETS transcription factor ELK4)
- MAPRE2 (microtubule associated protein RP/EB family member 2)
- MIR4325 (microRNA 4325)
- CNTN1 (contactin 1)
- PBDC1 (polysaccharide biosynthesis domain containing 1)
- MIR759 (microRNA 759)
- TNR (tenascin R)
- DNAJC5B (DnaJ heat shock protein family (Hsp40) member C5 beta)
- MST1R (macrophage stimulating 1 receptor)
- ALDOA (aldolase, fructose-bisphosphate A)
- ABCE1 (ATP binding cassette subfamily E member 1)
- IFRD1 (interferon related developmental regulator 1)
- REPIN1 (replication initiator 1)
- MIR3162 (microRNA 3162)
- ATP8B2 (ATPase phospholipid transporting 8B2)
- COL7A1 (collagen type VII alpha 1 chain)
- HSCB (HscB mitochondrial iron-sulfur cluster cochaperone)
- SNORD98 (small nucleolar RNA, C/D box 98)
- MAN2A2 (mannosidase alpha class 2A member 2)
- FTL (ferritin light chain)
- ADAMTS9-AS2 (ADAMTS9 antisense RNA 2)
- SLC12A1 (solute carrier family 12 member 1)
- LOC100505918 (uncharacterized LOC100505918)
- CTHRC1 (collagen triple helix repeat containing 1)
- ALG9 (ALG9 alpha-1,2-mannosyltransferase)
- RPS6KA5 (ribosomal protein S6 kinase A5)
- DNAJB5 (DnaJ heat shock protein family (Hsp40) member B5)
- TENM4 (teneurin transmembrane protein 4)
- TUBB6 (tubulin beta 6 class V)
- CCDC120 (coiled-coil domain containing 120)
- MICAL1 (microtubule associated monooxygenase, calponin and LIM domain containing 1)
- RIMS1 (regulating synaptic membrane exocytosis 1)
- EFCAB5 (EF-hand calcium binding domain 5)
- EPHB2 (EPH receptor B2)
- GPD2 (glycerol-3-phosphate dehydrogenase 2)
- PHLDB1 (pleckstrin homology like domain family B member 1)
- CHRNA9 (cholinergic receptor nicotinic alpha 9 subunit)
- CYTOR (cytoskeleton regulator RNA)
- LOC339593
- ARHGAP36 (Rho GTPase activating protein 36)
- AGPAT1 (1-acylglycerol-3-phosphate O-acyltransferase 1)
- MIR4653 (microRNA 4653)
- OR52B2 (olfactory receptor family 52 subfamily B member 2)
- CHD9 (chromodomain helicase DNA binding protein 9)
- ARID1A (AT-rich interaction domain 1A)
- PPP1R18 (protein phosphatase 1 regulatory subunit 18)
- VARS1 (valyl-tRNA synthetase 1)
- GABRA2 (gamma-aminobutyric acid type A receptor subunit alpha2)
- LAT (linker for activation of T cells)
- TACC2 (transforming acidic coiled-coil containing protein 2)
- SNPH (syntaphilin)
- MAFK (MAF bZIP transcription factor K)
- SLN (sarcolipin)
- FAM180A (family with sequence similarity 180 member A)
- PMCH (pro-melanin concentrating hormone)
- BCR (BCR activator of RhoGEF and GTPase)
- CACNA2D3 (calcium voltage-gated channel auxiliary subunit alpha2delta 3)
- RNF175 (ring finger protein 175)
- CAPSL (calcyphosine like)
- UBXN11 (UBX domain protein 11)
- MIR605 (microRNA 605)
- UNK (unk zinc finger)
- PADI4 (peptidyl arginine deiminase 4)
- AQP1 (aquaporin 1 (Colton blood group))
- IL7R (interleukin 7 receptor)
- SYNE1 (spectrin repeat containing nuclear envelope protein 1)
- TAMALIN (trafficking regulator and scaffold protein tamalin)
- MAX (MYC associated transcriptional regulator X)
- LOC100506474 (uncharacterized LOC100506474)

Set: Bach1
BTB and CNC homology 1, basic leucine zipper transcription factor 1. This gene encodes a transcription factor that belongs to the cap'n'collar type of basic region leucine zipper factor family (CNC-bZip). The encoded protein contains broad complex, tramtrack, bric-a-brac/poxvirus and zinc finger (BTB/POZ) domains, which is atypical of CNC-bZip family members. These BTB/POZ domains facilitate protein-protein interactions and formation of homo- and/or hetero-oligomers. When this encoded protein forms a heterodimer with MafK, it functions as a repressor of Maf recognition element (MARE) and transcription is repressed. Multiple alternatively spliced transcript variants have been identified for this gene. [provided by RefSeq, May 2009] (NCBI Entrez Gene Database, 571)
